Organism: Homo sapiens
Source: ChEA3, GTEx co-expression library
Content: the 300 genes whose expression follows the factor's most closely across GTEx samples

Co-expressed genes (300):
TGIF1, RUNX2, OSMR, IFI16, SLC1A5, SBNO2, SLC30A7, PTPN2, IL1R1, TANK, FNDC3B, WTAP, B4GALT1, ADM, SLC39A1, LINC01426, FGF7, NABP1, SLFN5, PLSCR1, EIF4A1, PTGES, WIPI1, THYN1, NUFIP2,
NAALADL2, CCDC71L, DDX21, RBMS1, ADAM17, UCK2, ADAMTS2, ZNF217, XRN2, SPHK1, CTSC, STEAP1, ACBD3, STAT3, DRAM1, MIR4435-2HG, TNFRSF1A, MPP2, HIF1A, HEXB, MMP14, ZSCAN18, PUM3, STING1, SHC1,
PML, GNL2, TMEM119, TPM4, TRIM38, VMP1, MPZL1, UGCG, ETV6, RELB, MKKS, ADAM9, MAML2, DAB2, CHSY1, DPYD, PCOLCE, NNMT, CYTOR, PPRC1, CLEC2B, GNL3, TOM1L2, EVA1B, PANX1,
ZNF415, LTBR, OTUD6B-AS1, ZER1, SNHG16, ZNF667-AS1, MAP6, ALDH1A3, PIN1, TCEA2, CCL28, ANKRD54, NCAM1, ADPGK, DUSP23, CDIP1, LIMS1, MCMBP, TNFRSF10A, GABPB1, GDF5, VPS45, GRIK5, SLC2A11, DTX3,
SH3BP4, DSE, ARV1, CKB, COA5, PNMA1, RBM7, CMTM7, CNN2, DYNLL2, VGLL3, TMEM87B, BACE2, CTHRC1, DOCK3, EVI5L, MYOF, TRPS1, HYCC1, HNRNPF, G3BP1, TEF, CBX7, IRX2, ZNF835,
CD59, ABL2, THBS1, CASP4, COLGALT1, ROGDI, CCDC106, BTRC, PLSCR3, FRS3, TCEAL2, SP3, YTHDF2, HMGXB3, IRX2-DT, TMEM87A, CDS2, CTSL, MOCS2, IRAK1, MFSD1, SVEP1, IRX1, SLC35D4, GNAZ,
BACH1, TRAM1, PVT1, RCN1, TRAF3IP2, REEP1, CXXC4, BCL3, SAR1A, ZNF517, NDUFB8, CBFB, KRT7, CKAP4, SPIDR, H2AZ2, ABHD10, DPP6, ARL3, SOX4, SKP1, AMIGO1, MMP7, TWIST1, CYP1B1,
FAP, MFAP3, FDCSP, CPD, LINC00968, PATL1, ARRDC3, ANXA5, FAM91A1, RAB9B, CD99P1, CAMTA1, CD63, ICA1L, MAP1LC3A, CEMIP2, SUSD6, ANXA2, RELA, RAP1B, NCSTN, CRACR2A, ZNF540, AMZ2P1, CSF1,
SLC25A24, ITPRIPL2, UBE2D3, C3orf70, AZGP1, LOXL4, C3orf18, TWIST2, NAPEPLD, ARHGDIA, SWAP70, HDAC11, TNFRSF10B, WDR46, SEC11A, SLC30A6, UTP20, PTGFR, WDR43, SCAF11, ADAM12, ZNF582-DT, SEC23IP, GNAO1, BEX4,
PCYT1B, APBB1, ABHD8, UCK1, LINC00160, SNHG12, VTCN1, PIM3, CCDC92, PGAP4, HMGN3, IGF2BP2, RCN3, FXYD5, LOX, DNAJC27-AS1, SRFBP1, NCK1, UTP14A, ZSWIM4, NUDCD3, TNFAIP2, ELF1, NFKB1, REEP2,
SERP2, ADAMTS12, BICC1, HEATR1, SOBP, SLC45A1, FN3K, PEBP1, ZFAS1, CYP19A1, ZNF428, NFASC, NEXMIF, MTA3, SELENOW, PARD6A, FAM168B, TAF1B, AHR, ATP5IF1, NFIL3, KIF3A, RNFT2, ATP6V0E2, TMEM39A,
FAM169A, UPF3A, PLAU, CLIC1, GET1, PXDN, NFKBIZ, SERGEF, NR4A2, PCDH18, TMEM179B, ATPAF1, IGIP, CDH11, HLF, NECTIN2, RECK, NDUFA5, CD44, BCL2L2, SPHK2, PAPPA, ADGRL1, COL1A2, EHMT2

Transcription factor: RUNX1 (RUNX family transcription factor 1)
